Organism: Canis lupus familiaris
Source: Gene Ontology annotations
Aspect: cellular component
Evidence codes: IBA biological aspect of ancestor; IEA electronic annotation

Genes annotated directly (2):
- VPS16: part of, IBA; IEA
- VPS11: part of, IBA; IEA

Genes annotated directly: colocalizes with, IEA (5):
HOOK3, STX17, AKTIP, HOOK1, HOOK2

Genes annotated directly: part of, IEA (4):
VPS18, VPS33A, VPS41, VPS8

GO term: HOPS complex
A multimeric protein complex that associates with the vacuolar membrane, late endosomal (multivesicular body) and lysosomal membranes. HOPS is a tethering complex involved in vesicle fusion.
Identifier: GO:0030897
Parent terms: is a membrane protein complex; is a vesicle tethering complex
